evoked excitatory postsynaptic potential
Gallus gallus, Gene Ontology annotations

A process that leads to a temporary increase in postsynaptic potential due to the flow of positively charged ions into the postsynaptic cell induced by the evoked release of many vesicles of excitatory neurotransmitter at the synapse.

Identifier: GO:0098817
Parent terms: is a excitatory postsynaptic potential
Aspect: biological process
Evidence codes: IBA biological aspect of ancestor

Genes annotated directly (1):
- BEGAIN (brain enriched guanylate kinase associated): involved in, IBA
